Transcription factor: ZNF595 (zinc finger protein 595)
Species: Homo sapiens
Database: ChEA3 tissue library, upper GI
Content: genes co-expressed with the factor in samples of this tissue

Co-expressed genes (300):
RP13-15M17.1, USPL1, PKP2, AC091633.2, PCDHGB4, TIMM8BP2, RPSAP29, UBE2D3P1, SRARP, SIKE1, RP11-436J20.1, BTF3P4, SDHAP3, CTD-2165H16.3, ZNF239, RP11-124L9.6, TRMT112P3, OR6C1, SLC2A7, ZNF440, CTD-2158P22.1, ACER1, KCTD9P1, RP11-458F8.3, ANKRD30BP3,
HNRNPCP2, LINGO4, CTD-2514C3.1, ZNF260, ZNF177, ZNF891, RPS5P2, RPL37P15, RP11-477G18.2, BMP4, HOXA3, LAT2, MYOM2, RP11-346I3.2, BRS3, WDR87, LACTB, AP000936.1, CTD-2161E19.1, DAOA, GSTM4, CIITA, GABPA, PDPN, SDCBPP2,
C3P1, RP11-328J14.2, RPS11P7, RP11-40C6.2, KIN, PALD1, LMAN2L, ITGA10, RPL7P20, RP11-482L11.1, CARINH, GUSBP9, RPL29P25, RPL9P32, RP4-566D2.1, BNIP1, RP11-373E16.1, FZD8, CNIH3, P2RX3, RPL21P10, CKLF-CMTM1, DMXL2, TRAPPC9, RPL34P23,
HNRNPA3P3, SEPSECS, RPL9P7, PEX1, GAS2L1P2, PCDHGA1, RP11-864N7.2, MRPS9, SHISA7, SERPINE2, EXOSC1, MRPS17P1, C14orf39, PAIP1, METTL15P1, MICA, H1-10, PFKFB1, GOLGA8H, HNRNPA1L3, MRO, EPPIN, DCHS2, CTD-3035D6.1, HTRA3,
ZBTB10, SCML1, FBXO24, ZNF616, RGS3, ZNF833P, RP11-211G3.2, AC068137.13, RP11-9J18.1, RP11-330L19.2, RP11-726G1.1, ZBTB35, AC007040.11, GUSBP2, CCDC28A-AS1, POLA1, VBP1, RPS19P1, TMEM18, ZNF492, RP11-244E17.1, HSPB1P1, H2BC27P, FBLN5, PPY,
MS4A14, SNRPCP8, TLR10, RP11-977G19.10, SUGT1P2, DUTP8, RP11-317G22.2, GAPDHP68, CTD-3105H18.18, FOXS1, RPL35AP35, DNAJC18, RP11-586D19.1, RP11-200A13.2, RPL23AP52, NMD3P1, CISH, ZRANB2, CAMK2D, AIM2, DEPDC7, GOLGA8Q, ADAT2, BAAT, RPLP1P11,
SH3GL1P3, NDUFA3P3, STING1, OXR1, MIA, TREML4, PLIN2, MTND3P22, TLE1P1, ATAD5, ZNF254, RPL31P1, RP11-1070B7.1, PSMA2P3, RP11-81A1.3, PLAG1, PLGLA, CKLF, RAD1, CERS1, ZNF500, COL21A1, CENPC, FRG2, RP1-22N22.1,
ZNF486, GTF2IP12, DCTN3, LHFPL2, CDKAL1, RP11-428J1.2, SCNN1D, SCRN3, LAMC3, SMTNL2, RPL37P23, FAM76B, LRRN4CL, ZNF235, JKAMP, C1orf21, AC016727.3, TMF1, ZNF844, ASPSCR1, SLC7A3, ADAM12, ANKRD54, FARP1, RP11-313M3.1,
MS4A2, CIRSR, ZNF827, CTC-425K20.1, RP11-463O9.1, RP11-129B9.1, SPN, ZDBF2, AP000721.4, GRIN2B, RP1-274L7.4, RP11-54D18.4, RP11-848P1.9, VPS4A, AP000361.2, RPL5P14, RP11-25I15.1, PCDHGA8, BRCA2, LIPG, C1orf146, RP11-79E3.1, BSN, RP11-17M15.2, ELOCP19,
RP11-7F18.1, ARSI, GJC3, RPL21P127, HAUS2, RPS24P17, CHCHD5, TRPC3, ZNF850, MTND1P9, AC110299.5, ZNF30, IRF5P1, RP11-1134I14.2, GAMT, PHF8, RPL36AP51, CSPG4P12, SFRP4, RPS2P1, ZCCHC9, MYCBPAP, OR7E129P, NCAPG, EIF2S3B,
HSCB, UCKL1, EIF4A1P9, AC008753.3, RIPPLY3, REX1BD, SERTM1, RP11-4M23.4, AP000857.2, FABP5P2, UBL7, RPL21P39, RP11-432M8.18, PHF14, RP11-160H12.3, RP3-477M7.5, RPL6P8, PCDHB18P, NIFKP1, E2F7, RPS18P13, NEXMIF, SLC39A3, CTD-2503O16.1, GPR62,
PI4KAP2, RP3-432I18.1, ZNF788P, FDX1, RPL26P31, MAPK7, SPDYE12, FAM13A, GABBR1, OLFML3, RP3-425C14.6, CLEC12A, PNPLA5, AC007875.2, RP11-345J13.1, SLCO1C1, CDC40, RYBP, SLC44A3-AS1, RP11-831H9.11, DEAF1, RP11-572F4.1, ZNF695, CTD-2510F5.6, AGBL3
